Organism: Homo sapiens
Source: Harmonizome dataset GlyGen Glycosylated Proteins
Set type: glycan
Association: protein-ligand (chemical) associations curated from protein association studies
Measurement: association by literature curation

Genes (12):
JCHAIN IGHG1 IGHE CSN1S1 ACE2 IGHG4 APMAP IGHG2 IGHG3 LTF PIGR KLK3

Gene set: G03127AL
Link: https://glygen.org/glycan/G03127AL
